Organism: Bos taurus
Source: Gene Ontology annotations
Aspect: biological process
Evidence codes: IEA electronic annotation; ISS sequence or structural similarity

Genes annotated directly (4):
- DDI1 (DNA damage inducible 1 homolog 1): involved in, IEA; ISS
- DDIAS (DNA damage induced apoptosis suppressor): involved in, IEA
- RTF2 (replication termination factor 2): involved in, IEA; ISS
- DDI2 (DDI proteasomal shuttling factor 2): involved in, IEA

GO term: regulation of DNA stability
Any process that modulates the stability of DNA.
Identifier: GO:0097752
Parent terms: is a regulation of biological quality
